Organism: Homo sapiens
Source: Harmonizome dataset DisGeNET Gene-Disease Associations
Set type: disease
Association: gene-disease associations curated from genetic association studies
Measurement: genetic association by data aggregation from genome-wide association and other genetic association studies

Genes (8):
- ATN1 (atrophin 1)
- CTSS (cathepsin S)
- ICAM1 (intercellular adhesion molecule 1)
- IFNG (interferon gamma)
- IL21 (interleukin 21)
- IL5 (interleukin 5)
- KNTC1 (kinetochore associated 1)
- TNF (tumor necrosis factor)

Gene set: Dacryoadenitis
Link: https://www.disgenet.org/browser/0/1/0/C0155223
